NITRAZEPAM
Homo sapiens, Harmonizome dataset DGIdb Drug Targets 2026

Link: https://dgidb.org/results?searchType=drug&searchTerms=NITRAZEPAM
Set type: drug
Association: protein-drug associations by data aggregation and curation
Measurement: association by data aggregation

Genes (21):
- GABRR2 (gamma-aminobutyric acid type A receptor subunit rho2)
- GABRR3 (gamma-aminobutyric acid type A receptor subunit rho3)
- GABRR1 (gamma-aminobutyric acid type A receptor subunit rho1)
- SCN1A (sodium voltage-gated channel alpha subunit 1)
- GABRQ (gamma-aminobutyric acid type A receptor subunit theta)
- GABRE (gamma-aminobutyric acid type A receptor subunit epsilon)
- GABRG1 (gamma-aminobutyric acid type A receptor subunit gamma1)
- GABRD (gamma-aminobutyric acid type A receptor subunit delta)
- GABRB3 (gamma-aminobutyric acid type A receptor subunit beta3)
- GABRB1 (gamma-aminobutyric acid type A receptor subunit beta1)
- GABRA1 (gamma-aminobutyric acid type A receptor subunit alpha1)
- GABRG2 (gamma-aminobutyric acid type A receptor subunit gamma2)
- GABRP (gamma-aminobutyric acid type A receptor subunit pi)
- GABRB2 (gamma-aminobutyric acid type A receptor subunit beta2)
- GABRG3 (gamma-aminobutyric acid type A receptor subunit gamma3)
- GABRA4 (gamma-aminobutyric acid type A receptor subunit alpha4)
- GABRA6 (gamma-aminobutyric acid type A receptor subunit alpha6)
- GABRA3 (gamma-aminobutyric acid type A receptor subunit alpha3)
- GABRA5 (gamma-aminobutyric acid type A receptor subunit alpha5)
- GABRA2 (gamma-aminobutyric acid type A receptor subunit alpha2)
- HPGD (15-hydroxyprostaglandin dehydrogenase)
